Organism: Rattus norvegicus
Source: Gene Ontology annotations
Aspect: cellular component
Evidence codes: IEA electronic annotation; ISO sequence orthology

Genes annotated directly (1):
- Mmrn1: part of, IEA; ISO

GO term: multimerin complex
Glycoprotein complex of the C1q/TNF superfamily involved in cell adhesion. A homotrimer that will combine to form supramolecular Multimerin structures.
Identifier: GO:1990972
Parent terms: is a protein complex involved in cell-matrix adhesion; is a extracellular protein-containing complex; part of elastic fiber
